# abnormal adrenal cortex morphology

Organism: Mus musculus
Source: Mouse Genome Informatics, Mammalian Phenotype annotations of single-gene genotypes

any structural anomaly of the thick outer layer of the adrenal gland that produces and secretes steroid hormones such as corticosterone, estrone and aldosterone

Genes whose perturbation gives this phenotype (16):
- Gramd1b (GRAM domain containing 1B): Gramd1b<em1Pton>/Gramd1b<em1Pton> PMID:30220461
- Soat1 (sterol O-acyltransferase 1): Soat1<ald>/Soat1<ald> PMID:5693089
- Pex2 (peroxisomal biogenesis factor 2): Pex2<tm1Plf>/Pex2<tm1Plf> PMID:9382874
- Ly6e (lymphocyte antigen 6 family member E): Ly6e<tm1Zmt>/Ly6e<tm1Zmt> PMID:11784869
- B4galt1 (UDP-Gal:betaGlcNAc beta 1,4- galactosyltransferase, polypeptide 1): B4galt1<tm1Shur>/B4galt1<tm1Shur> PMID:9013935
- Abcd1 (ATP-binding cassette, sub-family D member 1): Abcd1<tm1Kds>/Y PMID:15489218
- Star (steroidogenic acute regulatory protein): Star<tm1Klp>/Star<tm1Klp> PMID:9326645
- Nkx2-1 (NK2 homeobox 1): Nkx2-1<tm1Shk>/Nkx2-1<tm1Shk> PMID:8557195
- Nr3c1 (nuclear receptor subfamily 3, group C, member 1): Nr3c1<tm1Gsc>/Nr3c1<tm1Gsc> PMID:7628695
- Glrb (glycine receptor, beta subunit): Glrb<spa>/Glrb<spa> PMID:4323808
- Tlr2 (toll-like receptor 2): Tlr2<tm1Kir>/Tlr2<tm1Kir> PMID:15546996
- Kiss1r (KISS1 receptor): Kiss1r<tm1Coll>/Kiss1r<tm1Coll> PMID:14573733
- Cyp11b2 (cytochrome P450, family 11, subfamily b, polypeptide 2): Cyp11b2<tm1Hsk>/Cyp11b2<tm1Hsk> PMID:15731365
- Armc5 (armadillo repeat containing 5): Armc5<tm1Stra>/Armc5<+> PMID:28911199
- Cyp11a1 (cytochrome P450, family 11, subfamily a, polypeptide 1): Cyp11a1<tm1Bcc>/Cyp11a1<tm1Bcc> PMID:12145347; Cyp11a1<tm2Bcc>/Cyp11a1<tm2Bcc> PMID:18174359
- Apoe (apolipoprotein E): Apoe<tm1Unc>/Apoe<tm1Unc> PMID:10684907

Further genes annotated to more specific terms (24):
Pex13, Ntrk2, Nnt, Anxa1, Crh, Pdpk1, Crhr1, Lhx3, a, Arid5b, Ret, Pomc, Mc2r, Cyp11b1, Drd2, Nr5a1, Cpap, Kiss1, Cyp27a1, Lepr, Scg5, Nr0b1, Pbx1, Slc23a2

Identifier: MP:0008288
Synonyms: abnormal adrenal capsule cortex; abnormal adrenal gland cortex morphology; abnormal adrenocortex morphology; abnormal suprarenal gland cortex morphology
Parent terms: is a abnormal adrenal gland morphology
Child terms with annotated genes: abnormal adrenocortical cell morphology (9); abnormal adrenal gland zona glomerulosa morphology (3); abnormal adrenal gland zona fasciculata morphology (16); abnormal adrenal gland zona reticularis morphology (6); abnormal adrenal gland x-zone morphology (6); adrenal cortical hyperplasia (7); thin adrenal cortex (3)
